Organism: Drosophila melanogaster
Source: FlyBase phenotype annotations (phenotypic class, or the anatomical structure affected)

Genes whose perturbation gives this phenotype (1):
- nompA (no mechanoreceptor potential A): nompA<GFP> PMID:11239432

Further genes annotated to more specific terms (3):
rho, ttk, numb

Phenotype: dendritic cap cell
Cell that envelopes a dendrite.
Identifier: FBbt:00005808
Parent terms: is a sensory organ cell
Child terms with annotated genes: scolopidial dendritic cap cell (3)
